Organism: Mus musculus
Source: MSigDB 2026.2.Mm, Reactome pathways

Members (42):
- Adrm1 (adhesion regulating molecule 1 26S proteasome ubiquitin receptor)
- Cul1 (cullin 1)
- Psma1 (proteasome subunit alpha 1)
- Psma2 (proteasome subunit alpha 2)
- Psma3 (proteasome subunit alpha 3)
- Psma4 (proteasome subunit alpha 4)
- Psma5 (proteasome subunit alpha 5)
- Psma6 (proteasome subunit alpha 6)
- Psma7 (proteasome subunit alpha 7)
- Psmb1 (proteasome (prosome, macropain) subunit, beta type 1)
- Psmb2 (proteasome (prosome, macropain) subunit, beta type 2)
- Psmb3 (proteasome (prosome, macropain) subunit, beta type 3)
- Psmb4 (proteasome (prosome, macropain) subunit, beta type 4)
- Psmb5 (proteasome (prosome, macropain) subunit, beta type 5)
- Psmb6 (proteasome (prosome, macropain) subunit, beta type 6)
- Psmb7 (proteasome (prosome, macropain) subunit, beta type 7)
- Psmc1 (protease (prosome, macropain) 26S subunit, ATPase 1)
- Psmc2 (proteasome (prosome, macropain) 26S subunit, ATPase 2)
- Psmc3 (proteasome (prosome, macropain) 26S subunit, ATPase 3)
- Psmc4 (proteasome (prosome, macropain) 26S subunit, ATPase, 4)
- Psmc5 (protease (prosome, macropain) 26S subunit, ATPase 5)
- Psmc6 (proteasome (prosome, macropain) 26S subunit, ATPase, 6)
- Psmd1 (proteasome (prosome, macropain) 26S subunit, non-ATPase, 1)
- Psmd11 (proteasome (prosome, macropain) 26S subunit, non-ATPase, 11)
- Psmd12 (proteasome (prosome, macropain) 26S subunit, non-ATPase, 12)
- Psmd13 (proteasome (prosome, macropain) 26S subunit, non-ATPase, 13)
- Psmd14 (proteasome (prosome, macropain) 26S subunit, non-ATPase, 14)
- Psmd2 (proteasome (prosome, macropain) 26S subunit, non-ATPase, 2)
- Psmd3 (proteasome (prosome, macropain) 26S subunit, non-ATPase, 3)
- Psmd6 (proteasome (prosome, macropain) 26S subunit, non-ATPase, 6)
- Psmd7 (proteasome (prosome, macropain) 26S subunit, non-ATPase, 7)
- Psmd8 (proteasome (prosome, macropain) 26S subunit, non-ATPase, 8)
- Rbx1 (ring-box 1)
- Rps27a (ribosomal protein S27A)
- Runx2 (runt related transcription factor 2)
- Skp1 (S-phase kinase-associated protein 1)
- Skp2 (S-phase kinase-associated protein 2)
- Stub1 (STIP1 homology and U-Box containing protein 1)
- Uba52 (ubiquitin A-52 residue ribosomal protein fusion product 1)
- Uba52rt (ubiquitin A-52 residue ribosomal protein fusion product 1, retrotransposed)
- Ubb (ubiquitin B)
- Ubc (ubiquitin C)

Gene list: REACTOME_REGULATION_OF_RUNX2_EXPRESSION_AND_ACTIVITY
Regulation of RUNX2 expression and activity
Exact source: R-MMU-8939902
